Organism: Homo sapiens
Source: TFLink, small- and large-scale evidence

Targets (455):
ABCB1, ABCC2, ABLIM1, ACTR10, ACTR3, ADAMTS3, ADAMTSL1, ADK, AGBL5, AIMP1, AKAP13, ALG2, ALKBH8, ALOXE3, ALS2, ANAPC7, ANKRD13A, ANKRD50, ANP32E, ANXA1, ANXA2, AP3M1, ARHGAP11A, ARHGAP11B, ARHGAP18,
ARHGAP24, ARHGAP26, ARHGDIB, ARHGEF7, ARID1A, ARID1B, ASXL1, ATAD2B, ATF7-NPFF, ATP5MG, ATP6AP1L, AXDND1, BACH1, BAG6, BANP, BBS4, BCKDHA, BCL9, BCR, BLCAP, BLM, BMPR1B, BOLA1, BUD31, C18orf32,
C19orf38, C19orf48P, C2CD4B, C4orf33, C6orf52, C8orf44, CA13, CACTIN, CALCOCO1, CALD1, CAPRIN1, CARD16, CARD8, CASP10, CCDC138, CCNB1IP1, CCSER2, CCT4, CENPL, CEP128, CEP76, CEP95, CFAP418, CHD9, CIAO2A,
CKS1B, CLEC3B, CLHC1, CMSS1, COG4, COL4A5, COL4A6, COMMD1, COPS8, COX7A2L, COXFA4, CP, CPNE4, CRIM1, CRY2, CS, CSE1L, CSNK1G3, CTNND1, CXCL8, DARS2, DAW1, DCAF6, DCTN1, DDX31,
DDX39B, DDX3Y, DHRS9, DIAPH1, DLC1, DMTF1, DNAAF10, DNAAF19, DNAJC24, DPF3, DRC9, DTNA, DUSP14, DYNC1LI2, DZANK1, EFTUD2, EIF4ENIF1, EIF4G2, ELOVL6, EMC3, EMSY, ENAH, ENC1, ENPP2, EPHA4,
EPS15L1, ERAP1, ERG, ESM1, ETV6, EXOSC5, FAM13A, FAM187A, FAM237A, FARS2, FARSB, FBXO38, FEZ2, FGF7, FKBP7, FLOT1, FN1, FOXO1, FOXP1, FRMD3, FRRS1, FYRD1, G2E3, GAN, GARIN5B,
GFI1B, GFOD2, GGA3, GIMAP1, GIMAP1-GIMAP5, GIN1, GINM1, GINS4, GNS, GORAB, GOSR2, GPR107, GPR21, GPRASP3, GRPEL2, H2BC21, H3C1, H4C1, HADHA, HADHB, HBP1, HCFC1R1, HDGF, HECTD3, HECW2,
HEXIM1, HHIP, HIVEP3, HJV, HLA-DMA, HMGN4, HNRNPA1, HNRNPC, HNRNPUL1, HS2ST1, HSPA9, HYCC2, ICE1, IFRD1, IFTAP, IGF1R, IL33R, INSYN2B, INTS7, IPO13, IRGQ, ISG20, ITGB5, KDM3A, KLF7,
KLHL4, KMT2A, KNL1, LIG1, LIMA1, LRRC28, LRRC40, LYRM4, LZTFL1, MACF1, MAP3K13, MAP3K7, MAPK13, MAPKAPK5, MARCHF4, MAT2B, MBNL1, MBTPS1, MECOM, MEIS1, METTL9, MFSD11, MGLL, MGP, MKKS,
MREG, MRPL11, MRPS22, MRPS33, MRPS7, MYL12A, MYLK, NBPF1, NCBP2L, NCEH1, NCLN, NCOA7, NDC1, NDUFB3, NEK6, NFIB, NFKBIZ, NHLRC3, NME6, NME7, NPHP3, NR3C2, NREP, NSUN2, NUCKS1,
NUF2, NUP205, NUP35, NUP85, NVL, NXN, OTUD4, PACSIN2, PAK1IP1, PCBP1, PCDH18, PCSK1, PDAP1, PDE11A, PDE4B, PDE7B, PECAM1, PES1, PEX26, PI4KB, PIN4, PJA2, PKIG, PLEKHG1, PLS1,
PLSCR4, PLXDC1, PNO1, POLG2, POLR3F, POT1, PPIP5K2, PPP1R11, PPP1R16B, PPP6R3, PPWD1, PRCC, PRKCH, PROSER1, PRPSAP1, PRSS23, PSMA3, PSMD1, PSMG2, PTGES3, PTK2, PTPRR, PTX3, RAB7A, RABGAP1,
RABGGTB, RABL2A, RABL2B, RAP1GAP, RAPGEF2, RASIP1, RBBP5, RBIS, RBM39, RCC1, REXO1, RGS4, RGS5, RHEB, RIN2, RND3, RNF182, RNF25, RPL21, RPL22L1, RPL35A, RPL9, RPS12, RPS14, RPS23,
RPS27A, RRAGA, RSL24D1, RSRP1, RUFY1, RUNX1T1, RWDD1, SAMD4A, SEC14L1, SEC24C, SEC61B, SELENOF, SEMA3A, SEMA4A, SEPTIN11, SF3B3, SH3BP4, SKP1, SLC25A19, SLC35B1, SLC35G2, SLC38A2, SLFN12, SLX4IP, SMAD7,
SMC2, SMC4, SMG6, SMURF2, SNRPN, SP1, SPAG7, SPCS2, SRD5A1, SRRM5, SRSF11, SRSF3, SSR3, ST13, STAM, STAM2, STARD13, STAT1, STEAP2, STK17A, STK36, STK38L, STRN4, SUCLG1, SUCO,
SUDS3, SUPV3L1, TAF15, TAF1D, TBC1D1, TBCK, TBL1XR1, TCF4, TEK, TEX53, TGIF1, THBS1, THOC6, TIGAR, TM4SF1, TMED1, TMEM144, TMEM156, TMEM50A, TNF, TNFRSF10B, TNFRSF19, TNFSF4, TNIK, TPD52,
TPM1, TPP2, TRAPPC3, TRIM22, TRIM41, TRPM3, TSC22D3, TSN, TSNAX, TSNAX-DISC1, TSPAN31, TTC8, TTN, TXN, UACA, UBE2E1, UBE3B, UBN1, UCHL3, UCK2, UFM1, UPF2, UROD, USP17L24, VARS1,
VCPIP1, VDAC2, VMP1, VPS37A, VPS50, VSIG1, VTI1B, VWF, WNT2B, WWTR1, XPNPEP3, YAP1, YBX3, ZBTB20, ZC3H13, ZEB2, ZFYVE1, ZNF225, ZNF335, ZNF383, ZNF385A, ZNF510, ZNF576, ZNF585B, ZNF620,
ZNF839, ZPLD1, ZRANB2, ZSCAN26, ZSCAN9

Transcription factor: HMGB2 (high mobility group box 2)
